Compound: CHEMBL215952
Species: Homo sapiens
Database: DSigDB
Evidence: Therapeutic Target Database

Inhibitor (4):
JAK3, MAPK14, LCK, KDR
